Organism: Homo sapiens
Source: miEAA, NPInter mature

microRNAs (55):
hsa-miR-1-3p hsa-miR-100-3p hsa-miR-106b-3p hsa-miR-1205 hsa-miR-1245a hsa-miR-1255a hsa-miR-1255b-5p hsa-miR-1285-3p hsa-miR-1291 hsa-miR-141-3p hsa-miR-142-3p hsa-miR-146b-3p hsa-miR-151a-3p hsa-miR-1911-3p hsa-miR-199a-3p hsa-miR-199b-3p hsa-miR-206 hsa-miR-214-3p hsa-miR-3118 hsa-miR-3126-3p hsa-miR-3129-5p hsa-miR-3130-3p hsa-miR-3134 hsa-miR-3155a hsa-miR-3161
hsa-miR-3169 hsa-miR-3174 hsa-miR-374b-3p hsa-miR-4275 hsa-miR-4279 hsa-miR-4284 hsa-miR-4292 hsa-miR-449c-3p hsa-miR-484 hsa-miR-495-3p hsa-miR-505-3p hsa-miR-520d-3p hsa-miR-524-3p hsa-miR-525-3p hsa-miR-541-3p hsa-miR-548b-3p hsa-miR-574-3p hsa-miR-575 hsa-miR-576-3p hsa-miR-612 hsa-miR-634 hsa-miR-648 hsa-miR-7-2-3p hsa-miR-761 hsa-miR-765
hsa-miR-874-3p hsa-miR-891b hsa-miR-936 hsa-miR-99a-3p hsa-miR-99b-3p

microRNA set: MOG
